# NINGETINIB

Organism: Homo sapiens
Source: DGIdb

Targets (5):
- AXL (AXL receptor tyrosine kinase): inhibitor; ChEMBL, GuideToPharmacology
- FLT3 (fms related receptor tyrosine kinase 3): inhibitor; ChEMBL
- KDR (kinase insert domain receptor): inhibitor; ChEMBL, GuideToPharmacology
- MERTK (MER proto-oncogene, tyrosine kinase): inhibitor; ChEMBL
- MET (MET proto-oncogene, receptor tyrosine kinase): inhibitor; ChEMBL, GuideToPharmacology
